# membrane repolarization during action potential

Organism: Sus scrofa
Source: Gene Ontology annotations
Aspect: biological process
Evidence codes: IBA biological aspect of ancestor; IEA electronic annotation

The process in which ions are transported across a membrane such that the membrane potential changes in the direction from the positive membrane potential at the peak of the action potential towards the negative resting potential.

Genes annotated directly (4):
- KCNE1 (potassium voltage-gated channel subfamily E regulatory subunit 1): involved in, IBA; IEA
- KCNE2 (potassium voltage-gated channel subfamily E regulatory subunit 2): involved in, IBA; IEA
- KCNE4 (potassium voltage-gated channel subfamily E regulatory subunit 4): involved in, IBA
- KCNE5 (potassium voltage-gated channel subfamily E regulatory subunit 5): involved in, IBA

Genes annotated directly: involved in, IEA (4):
- KCNA1 (potassium voltage-gated channel subfamily A member 1)
- KCNH2 (potassium voltage-gated channel subfamily H member 2)
- KCNJ2 (potassium inwardly rectifying channel subfamily J member 2)
- KCNQ1 (potassium voltage-gated channel subfamily Q member 1)

Further genes annotated to more specific terms (3):
SCN2B KCNJ8 KCNJ5

Identifier: GO:0086011
Parent terms: is a membrane repolarization; part of action potential
Child terms with annotated genes: membrane repolarization during cardiac muscle cell action potential (10)
